Abnormal Sinoatrial Node Conduction MP:0006142
Mus musculus, Enrichr library MGI Mammalian Phenotype Level 4 2024

Set type: genes associated with a phenotype
Resource: http://www.informatics.jax.org/

Genes (18):
Akap10, Ank2, Cacna1d, Cacna1g, Camk2d, Gnb5, Hcn1, Hcn2, Kl, Lamp2, Mmp7, Nkx2-5, Popdc1, Popdc2, Prkag2, Rgs6, Scn5a, Tbx5
